BAY-985
Homo sapiens, Probes & Drugs

Targets (13):
- CYP2C8 (cytochrome P450 family 2 subfamily C member 8): biochemical pActivity 6.07
- CYP2C9 (cytochrome P450 family 2 subfamily C member 9): biochemical pActivity 4.77
- FLT3 (fms related receptor tyrosine kinase 3): inhibitor; biochemical pActivity 6.91; cellular pActivity 6.91
- HTR2B (5-hydroxytryptamine receptor 2B): biochemical pActivity 5.88
- IKBKE (inhibitor of nuclear factor kappa B kinase subunit epsilon): inhibitor; biochemical pActivity 8.7; cellular pActivity 6.44
- KCNH2 (potassium voltage-gated channel subfamily H member 2): biochemical pActivity 5.33
- MAP2K5 (mitogen-activated protein kinase kinase 5): biochemical pActivity 6.07
- MAP3K19 (mitogen-activated protein kinase kinase kinase 19): biochemical pActivity 8.02
- RPS6KA6 (ribosomal protein S6 kinase A6): inhibitor; biochemical pActivity 6.56; cellular pActivity 6.56
- STK17A (serine/threonine kinase 17a): inhibitor; biochemical pActivity 6.51
- TBK1 (TANK binding kinase 1): inhibitor; biochemical pActivity 8.7; cellular pActivity 6.82
- TMEM97 (transmembrane protein 97): biochemical pActivity 5.94
- ULK1 (unc-51 like autophagy activating kinase 1): biochemical pActivity 5.1
